Organism: Rattus norvegicus
Source: Rat Genome Database disease ontology annotations
Evidence codes: ISO sequence orthology

Genes annotated directly (1):
- Rap1b (RAP1B, member of RAS oncogene family): ISO from OMIM; ISO from ClinVar PMID:12213964

Disease: Thrombocytopenia 11
A syndromic disorder characterized by dysmorphic facial features, multiple congenital anomalies that may involve the heart, brain, genitourinary, endocrine, and/or skeletal systems, chronic and persistent thrombocytopenia, sometimes with leukopenia or anemia, poor growth with microcephaly, hypotonia, and mildly impaired intellectual development or learning disabilities. Caused by heterozygous mutation in the RAP1B gene on chromosome 12q14.
Identifier: DOID:9007648
Synonyms: THC11; Thrombocytopenia 11 with multiple congenital anomalies and dysmorphic facies
Parent terms: is a thrombocytopenia; is a Facies; is a Multiple Abnormalities
